Phenotype: abnormal parathyroid gland morphology
Species: Mus musculus
Database: Mouse Genome Informatics, Mammalian Phenotype annotations of single-gene genotypes
Description: any structural anomaly of one of the two small, paired endocrine glands, usually found embedded in the connective tissue capsule on the posterior surface of the thyroid gland; they secrete parathyroid hormone (PTH) that regulates calcium and phosphorous metabolism
Identifier: MP:0000678
Parent terms: is a abnormal endocrine gland morphology
Child terms with annotated genes: absent parathyroid glands (10); enlarged parathyroid gland (6); small parathyroid gland (4); pigmented parathyroid gland (1); increased parathyroid gland tumor incidence (2); abnormal parathyroid gland chief cell morphology (1); abnormal parathyroid gland development (2)

Genes whose perturbation gives this phenotype (1):
- Ripply3 (ripply transcriptional repressor 3): Ripply3<tm1Sjt>/Ripply3<tm1Sjt> PMID:21177346

Further genes annotated to more specific terms (20):
- Aldh1a2 (aldehyde dehydrogenase family 1, subfamily A2)
- Casr (calcium-sensing receptor)
- Cdc73 (cell division cycle 73, Paf1/RNA polymerase II complex component)
- Chrd (chordin)
- Crkl (Crk like proto-oncogene, adaptor protein)
- Cyp27b1 (cytochrome P450, family 27, subfamily b, polypeptide 1)
- Del(16Dgcr2-Hira)1Rak
- Ece1 (endothelin converting enzyme 1)
- Eya1 (EYA transcriptional coactivator and phosphatase 1)
- Gcm2 (glial cells missing homolog 2)
- Hoxa1 (homeobox A1)
- Hoxa3 (homeobox A3)
- Men1 (multiple endocrine neoplasia 1)
- Pax9 (paired box 9)
- Phc1 (polyhomeotic 1)
- Pth (parathyroid hormone)
- Pthlh (parathyroid hormone-like peptide)
- Tbx1 (T-box 1)
- Vdr (vitamin D (1,25-dihydroxyvitamin D3) receptor)
- Vegfa (vascular endothelial growth factor A)
